# GO0032421 stereocilium bundle

Organism: Homo sapiens
Source: miEAA, miRWalk GO mature

microRNAs (7):
hsa-miR-1-3p, hsa-miR-124-3p, hsa-miR-155-5p, hsa-miR-21-5p, hsa-miR-335-5p, hsa-miR-7-5p, hsa-miR-98-5p
